# ZNF519 (zinc finger protein 519)

Organism: Homo sapiens
Source: ChEA3 tissue library, colon
Content: genes co-expressed with the factor in samples of this tissue

Co-expressed genes (300):
RP11-124L9.2, MMS22L, ODF2L, TBC1D32, SMAD2, RPAP2, MIPOL1, SOD2, ASB3, SHPRH, MORC4, TMEM182, TMEM212, NEDD4, DLEU1, CFAP54, ORC4, TMEM45A, TEX9, KPNA5, AGO3, KIAA1328, ATP9B, CCDC125, AL023806.1,
ZNF280D, DDHD1, RP11-646I6.3, HELB, DNAJC10, ZNF670-ZNF695, ZNF431, FAM241A, PIAS2, TAS2R4, FSIP2, MAB21L3, FBXO22, UGGT2, KCNB1, FRK, RP11-47I22.4, WTIP, CAPS2, ADAMTSL3, SCAI, ZNF788P, STK33, XRCC2, CYSLTR1,
WDPCP, INTU, RANBP17, ARSG, TYW5, BLOC1S6, CSPG4P12, EYS, FAM227A, CCDC150, SHC4, ZNF562, ASTN2, PPIP5K2, NME7, N4BP2L2, PCNX4, YAF2, THADA, ZSCAN30, POU5F2, FAM228B, STXBP4, FTO, KYNU,
RP11-749H20.3, OLA1P3, RP11-307A17.2, ZBTB37, SLC27A5, LRCH3, ZNF527, INTS6, ZNF765, SFT2D2, RGS17, ZNF8, ZNF714, ANKRD18DP, METTL8, RPGRIP1L, NRDE2, ZBTB8A, UNC80, ZGRF1, SFXN2, MIR9-1HG, USP49, HTN3, AC004813.1,
STK3, SLC35E3, CLN5, MPV17L, SSTR2, VPS13B, CCDC122, RPS6KA5, TCTN1, KCNG4, RP11-169L17.3, AC156455.2, MTO1, ATXN3, RP11-10O17.1, PUS7L, ZNG1E, ZNF100, ZNF850, RP11-586D19.1, CCDC90B, ZDHHC15, SPP2, ICA1L, METTL21A,
CA5B, PCNX2, ZNF26, HTN1, MCPH1, SCAND2P, CYB5R5, ZBTB8B, ZNF37A, GSTO2, IMPG2, CCDC171, HNRNPA1P54, MLANA, HERC4, WDR31, CCNYL2, SVOP, ZNF383, DENND2C, GOLGA8R, AP4S1, LYRM4, LINC02210, ZNF766,
ESYT3, EFCAB3, KCNC4, ZNF445, POTEI, RAD51D, GADL1, ICE2, PIK3C3, MTRFR, LRIG2, SAG, ADAM32, LDHAL6CP, RP5-1063M23.3, GVQW1, SCD5, PGBD4, FAM221A, LRP2BP, GALR1, TTLL7, ZNF738, ZNF426, TMEM192,
CEP43, DNTTIP2, CFAP97D1, C8orf34, C12orf76, RNF115, SPEF2, ZNF506, AS3MT, CEACAM22P, CA5A, KAT7, ASB18, MYLK3, PKD1L2, KLRD1, TRIM72, FAM153CP, CTC-281F24.3, ZNF283, ZNF382, AFG2A, ABRAXAS1, ZNF37BP, AC007040.11,
ZNF470, TCF23, TMEM116, SLC4A5, ALOX12P2, ZNF969P, TMEM67, FNTA, ZNF891, TMC2, ACBD7, TTC7B, ZBTB20, TRIM73, ZNF554, CFAP74, RP11-453N18.1, CCDC66, NANOG, SHISA9, AC000367.1, CNKSR3, TIGD1, FRRS1L, USP8,
ZNF793, CFAP92, CCDC144A, NPFFR1, C15orf40, VTI1A, KIAA2012, AC074141.3, TSPAN10, LCLAT1, EFCAB6, ALG11, DNAH14, RP11-15J10.8, AC017081.1, AC017081.3, USP33, THAP6, ZNF713, S100PBP, CECR7, LIN28A, COL6A6, ADGRV1, SLC13A4,
SCLY, KIAA0825, MDM4, XPNPEP3, ZNF791, ARL10, ZFP14, SRD5A1, ACOXL, ZNF7, RILPL2, ZNF621, ZBTB25, CFLAR, QTMAN, DNAAF1, TBC1D8B, RNFT2, SLC36A2, PLEKHA5, CTD-2311M21.2, AC008072.1, MED12L, ARIH1, LRRC57,
WHAMMP3, ZNF19, CTD-2521M24.4, CHST12, INO80C, KIR3DX1, AC110926.4, ZC3H8, CCDC30, GABPB2, FGF13, ZNF726, DRC8, TSPAN19, CSMD3, ZNF347, MCF2L2, NEK5, POLR2J3, NKAP, AP1M1, ZNF667, ADAMTS16, ATP6V0A2, GYG2P1
